Organism: Mus musculus
Source: DIANA-TarBase v9

Targets supported by HITS-CLIP (2):
- Slain1 (SLAIN motif family, member 1)
- Sub1 (SUB1 homolog, transcriptional regulator)

microRNA: mmu-miR-7683-5p
